Organism: Homo sapiens
Source: miEAA, GO Annotations indirect mature

microRNAs (10):
hsa-miR-124-3p, hsa-miR-18a-5p, hsa-miR-18b-5p, hsa-miR-346, hsa-miR-4724-5p, hsa-miR-4735-3p, hsa-miR-548at-5p, hsa-miR-561-3p, hsa-miR-708-3p, hsa-miR-7844-5p

microRNA set: D-loop DNA binding (GO:0062037)
